Organism: Homo sapiens
Source: Harmonizome dataset DisGeNET Gene-Disease Associations
Set type: disease
Association: gene-disease associations curated from genetic association studies
Measurement: genetic association by data aggregation from genome-wide association and other genetic association studies

Genes (17):
- CRISP1 (cysteine rich secretory protein 1)
- RERE (arginine-glutamic acid dipeptide repeats)
- SPINK1 (serine peptidase inhibitor Kazal type 1)
- MANF (mesencephalic astrocyte derived neurotrophic factor)
- CRISPLD2 (cysteine rich secretory protein LCCL domain containing 2)
- CPA1 (carboxypeptidase A1)
- HLA-G (major histocompatibility complex, class I, G)
- TNF (tumor necrosis factor)
- AKR1B10 (aldo-keto reductase family 1 member B10)
- ATP8B1 (ATPase phospholipid transporting 8B1)
- CFTR (CF transmembrane conductance regulator)
- PRSS1 (serine protease 1)
- CEL (carboxyl ester lipase)
- PON1 (paraoxonase 1)
- CTRC (chymotrypsin C)
- TNFRSF1A (TNF receptor superfamily member 1A)
- ARFRP1 (ARF related protein 1)

Gene set: Idiopathic Chronic Pancreatitis
disease cluster belonging to disease group immune (Genetic Association Database)
Link: https://www.disgenet.org/browser/0/1/0/C0341471
